# Neurotrophic factor-mediated Trk receptor signaling

Organism: Mus musculus
Source: NCI-Nature Pathway Interaction Database, Enrichment Map gene sets
Note: members projected from human orthologs

Genes (59):
Abl1, Arhgap32, Bdnf, Ccnd1, Crk, Crkl, Dnaja3, Dnm1, Dock1, Ehd4, Elmo1, Faim, Frs2, Frs3, Gab1, Gab2, Gipc1, Grb2, Hras, Kras, Maged1, Map2k1, Mapk1, Mapk3, Matk,
Mcf2l, Nedd4l, Ngf, Ngfr, Nras, Ntf3, Ntf5, Ntrk1, Ntrk2, Ntrk3, Pik3ca, Pik3r1, Plcg1, Prkci, Prkcz, Ptpn11, Rac1, Rap1a, Rap1b, Rapgef1, Rasa1, Rasgrf1, Rgs19, Rhoa, Rhog,
Rit1, Rit2, Shc1, Shc2, Shc3, Sos1, Sqstm1, Stat3, Tiam1
